Activation Of RAC1 R-HSA-428540
Homo sapiens, Enrichr library Reactome 2022

Set type: genes taking part in a curated pathway
Resource: https://reactome.org/download-data

Genes (12):
ARHGEF7, BUB1B-PAK6, NCK1, NCK2, PAK4, PKN1, PKN2, RNASE1, ROBO1, SLIT2, SOS1, SOS2
